microRNA set: Chromosome 6
Species: Homo sapiens
Database: miEAA, miRBase Chromosomes precursor

microRNAs (71):
- hsa-mir-4464
- hsa-mir-3939
- hsa-mir-4463
- hsa-mir-548h-5
- hsa-mir-1275
- hsa-mir-206
- hsa-mir-3144
- hsa-mir-1236
- hsa-mir-5685
- hsa-mir-548a-1
- hsa-mir-6832
- hsa-mir-4640
- hsa-mir-4647
- hsa-mir-587
- hsa-mir-3918
- hsa-mir-548b
- hsa-mir-7159
- hsa-mir-4644
- hsa-mir-133b
- hsa-mir-6780b
- hsa-mir-4282
- hsa-mir-3135b
- hsa-mir-10398
- hsa-mir-4646
- hsa-mir-3145
- hsa-mir-3662
- hsa-mir-6834
- hsa-mir-1202
- hsa-mir-12131
- hsa-mir-219a-1
- hsa-mir-5689
- hsa-mir-7161
- hsa-mir-3668
- hsa-mir-548aj-1
- hsa-mir-6891
- hsa-mir-7111
- hsa-mir-5004
- hsa-mir-3692
- hsa-mir-6835
- hsa-mir-2113
- hsa-mir-877
- hsa-mir-4643
- hsa-mir-6873
- hsa-mir-1273c
- hsa-mir-548ai
- hsa-mir-30a
- hsa-mir-4645
- hsa-mir-586
- hsa-mir-3691
- hsa-mir-4639
- hsa-mir-4462
- hsa-mir-3143
- hsa-mir-6721
- hsa-mir-10524
- hsa-mir-6833
- hsa-mir-4642
- hsa-mir-4465
- hsa-mir-3925
- hsa-mir-548u
- hsa-mir-5690
- hsa-mir-3934
- hsa-mir-9983
- hsa-mir-4466
- hsa-mir-7853
- hsa-mir-548a-2
- hsa-mir-1913
- hsa-mir-4641
- hsa-mir-6720
- hsa-mir-588
- hsa-mir-30c-2
- hsa-mir-5683
